GO term: chromatin
Species: Dictyostelium discoideum
Database: Gene Ontology annotations
Description: The ordered and organized complex of DNA, protein, and sometimes RNA, that forms the chromosome.
Identifier: GO:0000785
Parent terms: is a cellular anatomical structure; part of chromosome
Child terms with annotated genes: histone acetyltransferase complex (25); nucleosome (16); heterochromatin (6); nucleolar chromatin (2); Swi5-Sfr1 complex (1); HULC complex (2); FACT complex (2); CENP-A containing chromatin (2); SWI/SNF superfamily-type complex (25); Sin3-type complex (5)
Aspect: cellular component
Evidence codes: IBA biological aspect of ancestor; IC inferred by curator; IDA direct assay; IEA electronic annotation; ISS sequence or structural similarity

Genes annotated directly (10):
- DDB_G0268132 (SET domain-containing protein): is active in, IBA | located in, IC PMID:20188556
- DDB_G0271400 (hypothetical protein): is active in, IBA | located in, ISS
- DDB_G0273139 (hypothetical protein): located in, IDA (existence overlaps double-strand break repair) PMID:23750002; IDA (existence overlaps DNA double-strand break processing) PMID:28973445
- DDB_G0273611 (hypothetical protein): located in, IDA (existence overlaps double-strand break repair) PMID:23750002; IDA (existence overlaps DNA double-strand break processing) PMID:28973445
- DDB_G0281521 (AAA ATPase domain-containing protein): located in, IEA
- DDB_G0284871 (HMG-I and HMG-Y, DNA-binding domain-containing protein): located in, IEA
- ku70 (ATP-dependent DNA helicase): located in, IC (existence overlaps double-strand break repair) PMID:21807880
- ku80 (ATP-dependent DNA helicase): located in, IDA (existence overlaps double-strand break repair) PMID:21807880
- mcm3 (MCM family protein): located in, IEA
- smc3 (structural maintenance of chromosome protein): located in, ISS

Genes annotated directly: is active in, IBA (41):
DDB_G0285357, DDB_G0274743, isw, mybP, DDB_G0275737, smc2, DDB_G0283973, rblA, DDB_G0293800, hira, DDB_G0290301, DDB_G0287815, DDB_G0275929, DDB_G0290433, DDB_G0293012, rad17, DDB_G0279695, DDB_G0271052, DDB_G0277369, DDB_G0278269, rbbB, med26, DDB_G0271292, DDB_G0282689, DDB_G0284171,
DDB_G0288087, nap1, DDB_G0280705, DDB_G0285389, eco1, DDB_G0275027, DDB_G0280603, DDB_G0277941, DDB_G0289421, DDB_G0270170, DDB_G0283681, DDB_G0281045, DDB_G0285205, DDB_G0275875, asf1, DDB_G0267556

Further genes annotated to more specific terms (78):
arpD, arpE, arpF, arpG, bre1, DDB_G0267638, DDB_G0268158, DDB_G0268224, DDB_G0269000, DDB_G0271948, DDB_G0271982, DDB_G0272054, DDB_G0272740, DDB_G0273415, DDB_G0273549, DDB_G0274581, DDB_G0275159, DDB_G0277033, DDB_G0277341, DDB_G0278431, DDB_G0278587, DDB_G0280119, DDB_G0280777, DDB_G0281039, DDB_G0282385,
DDB_G0282425, DDB_G0282711, DDB_G0283075, DDB_G0284289, DDB_G0284641, DDB_G0284961, DDB_G0285275, DDB_G0286805, DDB_G0287727, DDB_G0287951, DDB_G0288747, DDB_G0289573, DDB_G0291798, DDB_G0292000, DDB_G0292960, DDB_G0293512, DDB_G0293624, DDB_G0295735, gcn5, H1, H2Av1, H2Av2, H2Av3, H2AX, H2AZ,
H2Bv1, H2Bv3, H3a, H3b, H3c, H3v1, H3v2, H4a, H4b, hcpA, hcpB, hcpC, ino80, orcB, rad6, rvb1, rvb2, snf12-1, snf12-2, spt16, ssrp1, taf12, taf5, taf6, taf9,
tra1, wdr5, ybl1
